Organism: Gallus gallus
Source: Gene Ontology annotations
Aspect: molecular function
Evidence codes: IBA biological aspect of ancestor; IEA electronic annotation

Genes annotated directly (3):
- A0A8V0ZS15: enables, IEA
- GCGR: enables, IEA; IBA
- LOC772096: enables, IEA

GO term: glucagon receptor activity
Combining with glucagon and transmitting the signal across the membrane by activating an associated G-protein; promotes the exchange of GDP for GTP on the alpha subunit of a heterotrimeric G-protein complex.
Identifier: GO:0004967
Parent terms: is a G protein-coupled peptide receptor activity
